SUMO polymer binding (GO:0032184)
Homo sapiens, miEAA, GO Annotations indirect mature

microRNAs (102):
- hsa-miR-101-3p
- hsa-miR-1226-3p
- hsa-miR-130a-5p
- hsa-miR-1321
- hsa-miR-137-3p
- hsa-miR-144-3p
- hsa-miR-1468-3p
- hsa-miR-149-3p
- hsa-miR-151a-3p
- hsa-miR-153-5p
- hsa-miR-1587
- hsa-miR-16-5p
- hsa-miR-17-3p
- hsa-miR-186-5p
- hsa-miR-187-5p
- hsa-miR-18a-5p
- hsa-miR-18b-5p
- hsa-miR-1911-3p
- hsa-miR-19a-3p
- hsa-miR-19b-3p
- hsa-miR-21-5p
- hsa-miR-210-3p
- hsa-miR-218-5p
- hsa-miR-221-3p
- hsa-miR-222-3p
- hsa-miR-2392
- hsa-miR-23a-3p
- hsa-miR-23b-3p
- hsa-miR-23c
- hsa-miR-25-3p
- hsa-miR-26b-5p
- hsa-miR-302c-3p
- hsa-miR-31-5p
- hsa-miR-32-5p
- hsa-miR-330-3p
- hsa-miR-361-5p
- hsa-miR-3616-3p
- hsa-miR-3620-5p
- hsa-miR-363-3p
- hsa-miR-3662
- hsa-miR-367-3p
- hsa-miR-4265
- hsa-miR-4296
- hsa-miR-4322
- hsa-miR-4325
- hsa-miR-4418
- hsa-miR-4473
- hsa-miR-4476
- hsa-miR-4492
- hsa-miR-4498
- hsa-miR-4510
- hsa-miR-4533
- hsa-miR-4656
- hsa-miR-4659a-3p
- hsa-miR-4659b-3p
- hsa-miR-4675
- hsa-miR-4712-3p
- hsa-miR-4728-5p
- hsa-miR-4739
- hsa-miR-4741
- hsa-miR-4756-5p
- hsa-miR-484
- hsa-miR-5001-5p
- hsa-miR-5002-3p
- hsa-miR-509-3-5p
- hsa-miR-509-5p
- hsa-miR-512-3p
- hsa-miR-520f-3p
- hsa-miR-545-5p
- hsa-miR-548aj-5p
- hsa-miR-548aw
- hsa-miR-548f-5p
- hsa-miR-548g-5p
- hsa-miR-548n
- hsa-miR-548v
- hsa-miR-548x-5p
- hsa-miR-581
- hsa-miR-598-3p
- hsa-miR-6127
- hsa-miR-6129
- hsa-miR-6130
- hsa-miR-6133
- hsa-miR-624-5p
- hsa-miR-633
- hsa-miR-6716-5p
- hsa-miR-6753-5p
- hsa-miR-6759-5p
- hsa-miR-6762-3p
- hsa-miR-6785-5p
- hsa-miR-6796-5p
- hsa-miR-6829-5p
- hsa-miR-6873-5p
- hsa-miR-6875-3p
- hsa-miR-6876-5p
- hsa-miR-6883-5p
- hsa-miR-762
- hsa-miR-769-3p
- hsa-miR-7703
- hsa-miR-92a-3p
- hsa-miR-92b-3p
- hsa-miR-93-3p
- hsa-miR-98-5p
